SUM 52PE
Homo sapiens, Harmonizome dataset Klijn et al., Nat. Biotechnol., 2015 Cell Line Gene Expression Profiles

Set type: cell line
Association: gene-cell line associations by differential expression of gene across cell lines
Measurement: gene expression by RNA-seq

High expression (1197):
C10orf88, FAM24B-CUZD1, ACADSB, RNF111, APOO, IKZF5, PSTK, SUSD2, CEP290, LINC00265, LOC399815, ACER3, RLIG1, TSKU, PPFIA3, BUB3, ZNF808, HYAL1, ACOT9, NHLRC2, PHKA2, POLA1, ARRDC1, LGALS8-AS1, PREP,
TENT5B, EIF4EBP1, PDAP1, AP2S1, LOC390806, SYDE2, PPARGC1B, RTEL1, POFUT3, TMTC3, SERINC3, RRM2, SEM1, PRDX4, TTI2, UCP3, CASP7, MBTPS2, RANBP17, NDUFC2-KCTD14, CABLES2, CYP51A1-AS1, NDUFC2, PHKA2-AS1, ATP5MF-PTCD1,
YBX2, ATP5MC3, ACOT8, LMTK3, POC1B, USP35, BAIAP2L1, AP1S1, NDUFS7, PRR15L, KNDC1, DSTN, TEX2, PILRB, GOLGA7, AKAP9, CYP51A1, ZNF394, ATMIN, SLC41A3, MIR1307, CCNB2, TACO1, TECPR1, LRRC46,
PLD2, LRCH4, RBAK-RBAKDN, FASN, ABCB9, DCLRE1A, HEXIM1, PPDPF, RELL2, SLC5A6, PNPO, ZDHHC16, YWHAB, DMPK, ATP5MF, CDK14, ARHGAP35, COX6A1, COASY, EMSY, ACOT7, FKBP5, SYBU, PDK3, AAMDC,
YY2, VDAC1, WBP1L, KIF16B, PPT1, GNB2, ATP5MK, PPP1R35, ABCC11, STK4-DT, ALG8, IKBKB, TRRAP, ZBTB42, THAP12, GRID2IP, DUSP6, LMTK2, AP3M2, SPNS2, CYB561, DIP2B, SUCLG1, LHX4, EPS8L1,
UCP2, CYP3A7, ST3GAL1, FITM2, TSPAN13, OSBPL2, PMS2P1, SLC12A9, NT5C2, RSF1, KRIT1, PEX1, EMP2, ZSWIM4, PREX1, RBM48, CCDC47, ZSCAN25, MGC15705, KCTD21-AS1, OGFOD2, SFXN2, PHEX, NHSL1, AKT1,
KAT6A, PRADC1, VDAC3, NARS2, WWC1, POP7, TAF6, FBXO6, TACC2, HIP1R, PSMC5, INTS4, LIN7B, SMARCD2, MIR4469, ARHGEF37, MTG2, VDR, KCTD21, RMND5B, ARPC1A, RAP1GAP, BCAM, METTL2A, PELI3,
UVRAG, CLNS1A, CES3, SULT1A2, LOC100288798, ACSL1, FBXL18, SETD7, SNORA59A, GREP1, GLDC, SLC12A5, MTERF1, SECTM1, MAK16, EIF2S3, GIGYF1, SNORD15B, CPEB4, ZDHHC24, THEM6, PROB1, MAP3K3, LCMT1, ARL6IP4,
GOT1, LGALS8, DMWD, NBEAL2, COPS6, PTPRU, PTCD1, ARRB1, AP4M1, GSTM3, GATAD1, SAPCD2, LOC100506127, TSC22D4, G6PD, PER1, GRAMD2A, VPS50, RNF114, ARF2P, SYCP2, PDE8B, TPRN, SNX21, ANKIB1,
RGS3, CPTP, ACSS2, YPEL3, KIAA0040, MIR3615, DLX4, SLC25A18, FGD5, LDHD, TMEM45B, GDPD3, BAHD1, GALNT6, REEP6, RDH13, PITX1, BOLA3, SNORD104, MINDY4, LYRM9, COX14, DHCR24, MVB12B, NT5DC2,
LINC00999, NQO1, MT1X, LOC646021, SCRN2, ZNHIT1, NDUFA2, ADCY6, REEP5, ZSCAN21, TMEM40, INTS2, VPS13D, RNF170, ARL3, CXXC5, NFIC, HID1, VMO1, SULT2B1, DCXR, MAPK9, LINC00235, NDUFC1, ARFGEF3,
UFSP1, IFT22, STN1, ERGIC1, TSC22D3, KIF3A, TSPAN17, ECE2, BLVRB, MPC1, OPLAH, XTBD1, VARS2, CLPTM1, GRK6, LEMD3, ZKSCAN1, POLB, LNX2, ACBD4, BRI3, ACADS, GTF2A2, CAMTA2, CASZ1,
LOC100129484, WNT4, IRF2BP1, PIGS, LINC02210, ZNF652, LETM1, RPS3, ARFGAP1, PGCKA1, MPP3, EPN3, PSMA7, STX16-NPEPL1, CCDC24, SLMO2-ATP5E, PRRG4, RHPN1-AS1, DLG3, ZNF354A, BAK1, STK39, WDR55, EIF3M, INMT-MINDY4,
RAB1B, C2CD2, IDH3B, SLK, AIFM1, SLC22A5, YTHDF1, MIR4701, RBP5, PDGFB, ZNF816, AGFG2, IDH2, RPS6KB2, ELMO3, SCAMP4, SERF2-C15ORF63, PPP1R37, TP53INP2, ZNF816-ZNF321P, INPP5J, ZNF555, NDUFV3, CATSPER2P1, LDLRAD1,
CCDC9, TEAD3, EPHB4, ESPN, MARK4, NDUFA10, SECISBP2L, C2CD3, ZFYVE19, DOP1B, FAAH, MRPL41, KLF9, INF2, ST3GAL5, FIS1, DHTKD1, DUSP14, TMEM86A, ME1, NELFCD, SLC25A39, PWWP2B, FLJ41757, RTKN,
DHRS4, NDUFA1, SRCIN1, CFAP184, C1orf122, CCDC57, ABCD1, ZNF12, WDR59, TRIM56, PTAFR, ILRUN, TRAPPC14, TBC1D9B, ZSWIM1, FAH, XKR8, PCGF6, ITPR3, EML2, SPRYD7, DDHD2, ZBTB7B, MICB, LEMD2,
LINC00324, PPP1R3D, CFAP69, PIGX, URB1-DT, MOSPD3, WNT9A, MFAP3L, DRC4, TMEM121, ATP5F1E, RUVBL2, C19orf73, ALAD, SLC35H1, F12, BCL3, SDHAF3, RBAK, ATP5MJ, PAK1, DYNLL2, GDPD5, RGL2, GALK1,
TP53TG1, TNFSF10, CDR2L, MIR25, ZNF702P, GRIN2D, ACACA, NANS, GTPBP10, TFAP2C, KNTC1, NBPF14, COX6C, NDUFV1, TGFB3, WFS1, ULK2, STX16, ASAP3, NAA20, MORC4, RAB5C, LOC100128979, VSIG10L, NFE2L1,
TCEA3, ATP5F1B, SMS, CMBL, NQO2, CAGE1, GPR157, KAZALD1, PDHA1, HTATSF1P2, LOC283335, NHERF1, PC, XRCC3, MRS2, GIPR, ELOVL5, SNED1, NEDD4, HARS2, UQCRC1, PPM1H, HERC1, CPSF4, MIR1282,
SNRPGP15, SNF8, TRPS1, ESPL1, NFS1, ZMYND19, KHK, LHX4-AS1, TCEA2, SLX1A, LDLRAP1, MPHOSPH6, PARD6A, SLC25A13, CCZ1B, MIR3934, ZNF552, MIOS, TRMT2B, ZNF3, CAMK2N1, TMT1A, FBXO44, CCDC149, CYB5A,
MGC72080, LOC100652972, TAF4, C6orf136, NPEPL1, PLPBP, C16orf46, PRRT3, WDR76, CHLSN, PLEKHA6, URAHP, STOM, PLPP5, CSNK1A1, OSR2, PRODH, NDUFS1, TLK2, ZNF321P, GAN, SERF2, HYPK, DHRS4-AS1, SLC29A1,
GSK3B, TGM1, UQCRC2, FAM53A, ADAM15, CENPS-CORT, ZNF233, DNAJC5, RMDN3, GRHL3, ARR3, CASKIN2, STRA13, TMEM184A, PFKL, MGC16142, ZKSCAN5, SLC49A3, COX7B, CENPS, UQCC2, RIPOR3, ELMO2, TRAF3IP2, PADI2,
CACNA1I, ALDOA, TNS1, COX15, PCDH1, GINS4, ZNF888, LYPD3, ZNF701, DDR1, UBL4A, FEM1A, SCRN3, RTEL1-TNFRSF6B, CATSPER3, PKDREJ, NODAL, MAP1LC3A, CAMSAP3, TBC1D8, ZNF460, NAPA, FAM220A, CEP170B, HMGA1P8,
CATSPER2, CPT1A, RILPL1, TUBG2, CLUH, RBM44, NINJ1, TP53I11, CFAP36, MBLAC1, SLC31A2, KANSL1-AS1, CUTC, MYLK3, PLEKHF2, KHNYN, PHB1, SLC46A3, RTN4IP1, PINK1, LOC100506286, GOLGA2P5, MICA, BLTP3A, LINC00482,
S100A14, TMEM144, RTN2, MIR4653, ALOXE3, SMAP2, SLC44A4, RAD51, NANOS1, ZFX, YIF1A, SLC35E3, CARD14, WDR31, MARCHF9, POLG2, SCNN1A, ZBTB21, SLC20A2, PACSIN3, DHRS4L1, ZNF83, DCAF7, TRPV1, MIDEAS,
MORN3, GOLM2, HK1, UBOX5, ALDH3B2, CUEDC1, ACY1, DYNC2LI1, HMGCS1, MPND, SLC25A43, AGO2, ABCB6, NSD3, C8G, METAP1D, SPAG1, RHPN1, SLC2A12, STK3, CPNE3, LSM1, FTSJ3, COQ6, SPIRE2,
ZNF350, APP, RNF39, CALCOCO2, SLC25A5, GEMIN8, ERMP1, ZNF789, DENND2D, DND1, PLEKHH3, PRKCD, LITATS1, SH3YL1, SPRED2, CRHR1, RPS21, UPRT, ZNRF1, UQCRQ, TMEM134, PXMP4, ACSL3, BRIP1, MEPCE,
LOC100133286, ANKRD42, RBAKDN, DDX42, EIF2AK1, CTNNA1, ASH2L, COMTD1, MRPS15, MMUT, ECHDC2, ANKRD13D, ANKRD23, FBXL8, CPE, INTS15, LOC100132287, RAC3, HINT1, WNT3, FTX, ASCC2, LOC93622, BRF2, LOC100508782,
TRIM62, UQCR11, CFAP43, IQCH, BUD31, BLVRA, EGLN3, ACOX2, NHSL3, DGCR6, ITPRIP, GATD3, TP53I13, CIMAP2, SERINC2, SHPK, RAB17, MFN2, FOXO6, INVS, SYNGR2, TMEM160, FAM3A, MALSU1, DDRGK1,
LOC100129518, GSTM4, DDX5, CAND1, AP3S1, FRY, PLXNB2, IGHMBP2, SNX11, PLCD3, DNAJC17, HSD17B8, EPHA10, OSER1, OLA1, DHRS4L2, CERS4, POLR2J, TEAD4, CRAT, CLTB, EDARADD, SYT12, PVRIG, LINC01530,
SLC48A1, TMEM238, SPTBN2, GFOD2, TXNDC17, MAPK8IP2, RAB24, DLG2, SFR1, ABHD14A-ACY1, SAP25, PRRC2A, LOC100129104, PIR-FIGF, TMEM106C, DNAAF3, CPLANE2, PIR, CLDN7, ADRM1, MED13, BAG5, LOC100131347, PRPS1, FER1L5,
ARHGEF19, GP1BA, KAZN, KIAA0232, CNNM2, KLHL11, TMEM106A, SLC2A4RG, KIAA0513, CNNM4, HLTF, LOC283887, MINDY2, ETNK2, ZBTB4, LOC113230, SELENOO, ZZEF1, DLST, LPIN1, ZNF264, NEK4, KPNA6, ZNF805, SPINT1,
MIEF2, GUSBP2, PDXDC2P, PILRA, AMIGO1, MYORG, FASTKD5, P2RX4, MAVS, ATOSA, TKT, TK1, MAPK3, ZNF543, ATP5F1D, SDC1, NKD1, SLC41A2, MRPL21, ECH1, DNAJB13, NXPH4, SOX13, MORN4, COPZ1,
LTC4S, RAB3D, RABEP1, TOMM40, RALA, LOC729737, RALGAPA1, ETFDH, FBF1, IMPDH1, CELF5, PNPLA3, DCTN1-AS1, FAM110A, HCN2, FAM222A, TRIM3, SP6, MIR3610, NELFE, RNF10, MTCL2, DOCK5, MIR3936HG, LOC400590,
TFRC, GCA, MON2, SIL1, TTC39A, MIR4720, CBX2, LOC100507002, PTK6, ATG101, TBC1D30, LOC100505932, SQOR, RTBDN, MIR3064, SPG11, SNORD23, TNK2-AS1, ZNF710, FSCN2, SMIM14, GRHPR, ZSCAN31, GM2A, WDR26,
GUSBP15, PKMYT1, ARFRP1, LPIN3, SAT1, SMPD5, ZCRB1, LCA5L, MYH3, LIPH, TIGD6, IFT27, VPS13B, BRWD1, SURF1, OGFR, DAB2IP, DNAH10, CCDC87, APLP1, LOC100506207, NDUFA6-DT, SLC4A8, SYNE4, GJD3,
LOC100505942, PIN4P1, SASH1, MTOR, VPS4A, PRPH, CBR1, ZNF865, INTS1, SLC25A5-AS1, NFIA, PLEKHG6, CHKB-DT, MIR4315-2, NDUFS8, RNF216, POC1B-GALNT4, MAFG-AS1, CREB3L4, PYCR1, LY6E, CACFD1, TTC9, PRELID1, GLTPD2,
STARD10, SLC1A5, C1orf21, MCM3AP, SEC24A, ARFGEF2, ICE2, HMG20B, MRPS14, MIGA1, TMEM129, MAPRE3, GIPC1, POLR2K, MLXIP, MATN1, FBXO24, S100A1, NDUFA3, BICRA, GK5, CD82, AGAP2, CYB5D1, FH,
ZNF304, RHOT1, TRIM39-RPP21, PMS2, MIR93, CYFIP2, CUX1, SOX15, AHCYL1, CEP95, NDUFB7, KIAA0319, MRPL53, PROM2, PCSK4, FBXO41, UQCRB, IARS2, VMAC, L1CAM, UBL3, NEIL1, CDNF, MIF4GD, PON2,
ALDH3A2, ABCC5, TNS2, PRPF40B, ZNF578, SLC25A27, SLC16A6, ADAT3, PEX11A, ERLIN2, NAPA-AS1, SLC26A2, MARCHF6, EOLA1, PCBD2, CSAD, NCKIPSD, MTA3, E2F2, SLC16A14, ADCY9, BCAS3, SLC25A40, STAB1, ZNF296,
APBB2, LSM14B, PIGA, SAR1B, SMURF1, TEX19, TSFM, VAMP4, TMEM175, PCYOX1L, PRR5-ARHGAP8, NUDT8, RNASEH2C, MATN1-AS1, PPIP5K1, SLC2A4, SAXO6, CBX4, DNAJC27-AS1, DRC10, MRPS18B, HEXIM2, VAMP8, MORN1, KCTD3,
MT1F, TRIM26, RNF14, TMEM38B, ZMYND8, FADS2, RHOB, TMEM205, KLC3, ASNS, RPS6KL1, FXR2, CDC42BPG, ZNF787, COXFA4, ZNF320, RAPGEF3, LOC100506486, SNORD125, TMEM268, SLC16A8, RASD1, PRELID3B, FBXL22, TNRC18,
ZSCAN20, FPGT-TNNI3K, SLC13A3, RNPEP, ATP5ME, SLC25A1, CLASRP, MIR3653, GET4, CD24, DHRS7B, VPS33A, TMEM254-AS1, NFKBIL1, HIPK3, COQ9, LRRC45, LOC100130093, RPA3, ETFB, NTPCR, SLC39A7, CCDC30, GCAT, PSCA,
ZNF629, DCST2, BNIP2, TSPAN1, PLPPR2, INPP5K, DHX16, FAR2, CLN3, PDZD4, TRAPPC6A, BCL6, SLC8A2, KITLG, SLC45A3, DGKQ, FCHSD1, H2BC17, HDAC11, LOC100130987, NPDC1, PVR, BFSP1, MYO18A, LOC100506282,
CDAN1, OSCP1, TROAP, SLC35A4, SCOC, TMEM25, GTSE1-DT, SCART1, LIG1, ASAP1, B3GALT4, ZNF175, MYPOP, PCP2, JMJD4, MICALL2, MAP7D2, LAGE3, GGCX, KIAA1671, C6orf132, ALKBH4, DPH6, LOC100294341, PANK3,
LAMA5, EMC9, ARL17A, NOL3, SLX1A-SULT1A3, KREMEN2, TSNAXIP1, GATA3, ZBTB43, C11orf65, SKIDA1, ZBED8L, UMAD1, FLOT1, MRPL38, FBXW11, FANCE, TJP3, RPS10P7, TYSND1, ACAT2, BCL6B, EPOP, KLF4, CISD3,
RSAD1, TNNT1, ICMT-DT, MCM7, LOC100288123, TBC1D2, GPAT4, HPX, ARHGEF16, CCDC73, MTM1, GLRX2, CDC42EP3, MICOS13, SLC29A2, NBPF3, AACS, TCEANC, FKBP4, FAM174A, NKPD1, LRWD1, JPX, MACROH2A1, KIAA0319L,
ODAD1, PLAAT3, C1QTNF12, KRABD2, SNORD15A, FOXK1, SRD5A3, CFD, POMK, RPL30, FRS2, NDUFB4, PIGT, MYO19, CCDC61, MANEAL, XRCC1, ZNF444, IRF2BPL, FRAT2, FAM217B, FLJ22184

Low expression (407):
MED14, CCNY, PGPEP1, ING3, BTBD10, UXT, INTS13, BIVM, GTF3C6, RGS2, CAPZA2, CAPRIN1, CUL2, GNPDA2, PRORSD1P, RBM8A, CCNJ, DGKH, MED21, NNT-AS1, RABGEF1, TOB2, ZNF143, LARP7, YWHAH,
LSM8, SSBP1, OTUD5, LANCL2, ZC3HAV1L, UXT-AS1, NLRX1, GTF2H1, NAP1L4, ZNF558, RNF2, B9D2, FAM171B, PELI1, INPP1, SEPTIN11, PATL1, SOCS2, C11orf58, RPL27A, AEBP2, UBA1, LMBR1, BAZ2B, ENO2,
COG5, TMEM248, METAP2, SLC9B2, C6orf47, FTSJ1, CEBPD, NPL, PUDP, DNAJB6, THYN1, EIF4G2, CLUHP3, TMEM91, LOC286367, ABCF2, PRKX, HCCS, GTF2IRD1P1, TGDS, RBM7, HMG20A, CDK9, BAG2, FAM167B,
IPO5, S1PR5, NECAP2, CUL1, EPC2, ARAF, ZNF827, USP11, ETNK1, SCD5, TTC9C, SLC35B3, PAPSS1, AP2A2, PDIA4, ZNF674, BLMH, HPS5, C2CD5, RAP2A, DISC1, NAPEPLD, ELP4, FUNDC1, ST7,
EIF5A2, NUP98, CCDC77, PSAT1, TRA2A, ZNF79, PKNOX1, STS, TPP1, AGBL2, MACF1, BMAL2, CASP2, CWC22, CARS2, ST7-OT3, ABCC4, CCDC88A, PAXIP1-AS2, MTA2, KCNJ5-AS1, POGLUT2, FCGRT, PAXIP1, RNF125,
ADH5, SEPTIN4, FAM32A, PTOV1-AS1, CTR9, SH3BGRL2, GDF11, BMP2K, GBE1, SDHAP3, PM20D2, PSPH, LRRCC1, RPRD2, CNOT7, ZNF41, SH3TC1, OXSR1, LOC728613, THBS2, MESD, ELP3, PMAIP1, CSTF1, DDX47,
TNPO3, ANAPC15, COMMD6, MSI2, LIN7C, ZDHHC8, NNT, FBXL3, GAR1, NSMAF, PSMA1, FGFR1OP2, EPC1, IP6K2, PCNX4, SLC12A4, ACTR8, SIN3A, CHORDC1, HNRNPDL, GCNT1, C12orf75, INTS9, ZNF516, ACTR3B,
HSD17B11, LUC7L, KHDRBS1, TMEM64, TRAF5, HSPA6, BIVM-ERCC5, DNAJC24, KIF28P, ARID5A, SUPT20H, TBC1D25, SAMTOR, YOD1, ACTG1, LINC00667, TSG101, RHEB, ERICH1, UBE3C, ABHD14A, OSBPL7, HNRNPUL1, IL17RB, SH2D5,
SPOP, RAN, SLC43A1, DTX3, SLC39A10, FAM3C, ZNF282, SDHAF2, ABI1, COMMD8, MRPL42, NIFK, SNHG33, CCAR1, B3GNT5, PTCHD3P1, AKAP5, POLR3C, HAS3, ST7-AS2, SIRAL1, HERC5, ARL14EP, GPATCH1, ATP11C,
DNAJA1, PRDM1, MITD1, MARVELD1, STK38L, LOC100132215, HACD1, TMEM101, USP9X, SLC35D2, METTL25, BDH2, LOC727896, KIF18A, SSR2, ELK1, RASA3, UBE2I, LOC100508408, SMARCB1, CARS1, ABRAXAS1, NOS1AP, IFITM3, LCAT,
NUDT17, PLSCR1, POLR2G, ECHDC1, RIC8A, ERI1, AGPAT5, DIS3, RAP1GDS1, NUP54, TP53I3, PRPF38B, EIF3F, ZNF207, PPFIBP1, CHST6, ZNF195, HDAC9, A4GALT, ZNF212, PPP1R12A, TRIM36, TPP2, CIBAR1, LOC100506083,
NOSIP, TGFB1, SACS, SLC27A3, DPM2, CIZ1, PSMD13, RBM3, LOC644762, ZBTB1, PTPN2, ETV1, FAM167A, NIFK-AS1, CDC16, CBL, ZNF512, PITPNC1, PHC1, CUL4A, RPL6, UBA6, PQBP1, MPZ, UBP1,
KLHL3, NAALAD2, SNX30, BANP, MEST, SHFL, ZBTB47, RTF2, ABRACL, GLIPR1, OBI1, CHPF2, SELENOH, KALRN, DCAF6, LINC00847, DPF2, GEM, FKBP1B, CXorf38, CMTM6, CRACD, PTPN9, H2BC8, ANKLE2,
CCDC59, GRIPAP1, TMEM260, ARHGEF1, CLDND1, NUB1, HMGN5, CBFB, MAP2K6, ZBTB18, ZDHHC2, DDX3X, APAF1, DCAF1, NAT10, TYW1, MRPS33, STAT4, ZPR1, HAPLN3, MKRN1, NR1D2, LBX2-AS1, TAF10, SLC25A25,
MXRA7, ZNF182, ANP32E, NHEJ1, CTSC, GOLT1B, KRABD4, SNW1, MYH15, LY6G5C, SDCBP, YWHAG, RPS13, PCID2, MRPS35, GTF2I, IRAK2, CORO1C, BTBD7, METTL15, TFE3, ITGB1, DPY19L4, METAP1, DDX18,
PINX1, RBM33, PRPF19, RRM1, KCNN3, MCU, CALR, ABHD13, ZNF738, IFNGR2, ZFAT, SATB1, RAB29, FP6628, SINHCAF, SCCPDH, PDLIM1, MSL3, PPP2R2A, CEP170, PRMT1, KRAS, USP13, SPTLC1, PFDN4,
TBC1D4, CFDP1, MTMR9LP, COMMD4, SREK1, LOC100506302, HSPBAP1
